cellular response to UV-B
Macaca mulatta, Gene Ontology annotations

Any process that results in a change in state or activity of a cell (in terms of movement, secretion, enzyme production, gene expression, etc.) as a result of a UV-B radiation stimulus. UV-B radiation (UV-B light) spans the wavelengths 280 to 315 nm.

Identifier: GO:0071493
Synonyms: cellular response to medium wave ultraviolet light stimulus; cellular response to medium wave ultraviolet radiation stimulus; cellular response to UV-B light stimulus; cellular response to UV-B radiation stimulus; cellular response to UVB light stimulus; cellular response to UVB radiation stimulus
Parent terms: is a response to UV-B; is a cellular response to UV
Aspect: biological process
Evidence codes: IEA electronic annotation; ISS sequence or structural similarity

Genes annotated directly: involved in, IEA (9):
DSG1, MAPK11, MFAP4, MAP3K20, MAPK14, HYAL3, STK11, NLRP1, CDKN1A

Genes annotated directly: involved in, IEA; ISS (4):
HYAL1, CRIP1, HYAL2, MME
